Transcription factor: IKZF3 (IKAROS family zinc finger 3)
Species: Homo sapiens
Database: DoRothEA, low-confidence levels D and E
Confidence scale: A (highest, curated) to E (lowest, predicted from motifs or co-expression)

Confidence E, positive mode of regulation (436):
CD8A, LIMD2, DPEP2, CHMP7, ADPGK, RHOH, KLRK1, CD27, KLHL6, CCDC88C, ADAM28, IL21R, SOWAHD, RHEX, EAF2, SEMA4D, CTLA4, PHOSPHO1, CXCR4, ATP8B3, CXCR6, EOMES, TXK, SAMD9, ATF7IP2,
PAX5, GALNT6, ULK3, RAB39B, IL2RB, SKAP1, SPN, MZB1, TLR10, HCLS1, PLCB2, HKDC1, CLNK, PDCD1, LAT, CXCL13, C4orf50, CLECL1, HSH2D, FYB1, TMIGD2, ARHGEF1, BLK, IL2RG, TREML2,
IRAG2, BANK1, RTP5, PTPRC, ZNF101, NUGGC, EVI2B, P2RX5-TAX1BP3, TMEM154, PRKCQ, FERMT3, ARAP2, CD19, ADAM8, CCL4, PCNX2, CASP8, CNR2, TRAF3, LCK, PRPF38B, PTGDR, DOCK10, GPR171, ITGAD,
WAS, CD226, VAV1, MAP4K1, ERP27, IKZF1, BMF, SYNRG, CACNA1I, SH2D1A, ITK, GBP5, SH2D1B, TLR7, RNF166, KIF21B, CD48, PNOC, PIK3R5, TNFRSF18, VILL, LAX1, RINL, C12orf42, IRF8,
PNMA3, DAPP1, TNFRSF17, NCF1, RAC2, EMB, JAK3, ACAP1, TMEM156, GOLGA7B, GRK2, TENT5C, RAB37, S1PR4, ARHGAP9, JAKMIP2, NLRP6, LY75, FCRL3, LAG3, TTC39C, IL23A, CEACAM21, NIBAN3, IL24,
TAS1R3, NUP210, SP140, CEP250, L3MBTL2, CST7, PARVG, IRF4, LTB, CCR2, PRF1, HASPIN, BCL11B, SIDT1, MYB, DERL3, DNAH8, CD53, CLEC7A, DOCK2, IL7R, RUNX2, CD3E, VPREB3, BICDL1,
RASGRP1, SPIB, TBC1D10C, TNFRSF13C, WDFY4, ARHGAP45, ZAP70, CCL5, WNT10B, CHIT1, CORO1A, CD52, BTLA, NLRP2, LY9, GRAP2, STAP1, STAT6, OSBPL3, PLCG2, CXorf65, MMP25, JAKMIP1, GZMH, CD84,
LPXN, FAM78A, SIRPG, TRIM46, CYTIP, SERPINA1, ZNF831, TNFSF8, DENND2D, MYO1G, KLRG1, HS3ST3B1, EVL, PIEZO1, PRDM1, IL18RAP, PPP1R16B, FSD1, C1orf74, FLT3, RHBDF2, SLC25A53, SYTL1, AOAH, GPR132,
ATP2A3, CD69, TRIM17, PSTPIP1, CD3D, LTA, SH3BP1, SCML4, POU2AF1, HLA-DOB, SP140L, MCOLN2, KYNU, AP1G2, CDHR1, KLRB1, BATF, DEF6, GMIP, MAP3K9, SSTR3, THEMIS, CXCR3, GZMM, SLAMF6,
TIGIT, CD2, KCNN4, ANO9, MATK, CD160, TESPA1, TRABD2A, RASAL3, CD79B, LAIR1, DTHD1, CD7, IL10RA, IRF5, FCRLA, TREML1, FCRL6, CD96, P2RY10, TNFRSF4, SLC12A3, PATL2, CD5, IL27RA,
MFNG, CD79A, ARHGAP4, CARMIL2, IGLL5, APOBEC3F, POU2F2, SLFN12L, P2RY8, ZC3H12D, SPOCK2, RAP2B, PTPN22, GPR18, CD28, SUSD3, ZBP1, SLC4A8, NCR3, SIT1, LRRK1, ITGB7, SMAP2, TTC16, GZMA,
SLAMF7, SNAI3, FOXP3, CRYBG1, AMPD1, APBA2, TTC22, RASGRP2, PLCH2, CD22, FCRL5, CD1C, GGA2, GAPT, CCR5, SNX20, TMC6, GCSAM, LINGO3, CDC42SE2, IL12RB1, P2RX5, CR2, ADAMDEC1, PLAC8,
ADGRG5, TRAF3IP3, CLEC2D, FKBP11, IFNLR1, CRTAM, FCRL1, ARID3B, DGKA, STK17B, PARP8, TSPAN32, STAT4, ITGA4, CASP10, KMO, CYTH1, SEPTIN1, ERN1, GPSM3, CD37, RUNX3, TLR6, ARHGAP27, CD180,
CCL22, CCDC88B, JCHAIN, TCF7, LEF1, APOBR, ERMN, PBX4, SELPLG, CD3G, ARHGAP30, CD6, JAML, AKNA, SLA, APOBEC3D, SIGLEC8, FGD3, SPNS3, FRAT2, GPR55, C16orf54, CERKL, CDK5R1, PASK,
DOCK8, MEI1, AIM2, CAMK4, P2RY13, CARD11, GPR68, MEFV, ANKRD55, KCNA3, FCMR, SCIMP, PTPN7, IL12RB2, PARP15, CCL4L2, ICAM3, CD8B, ITPRIPL1, GZMK, TBXAS1, CELF2, PRKCB, ALOX5, DENND1C,
NFE2L3, GATA3, SPATC1, ACSL6, CORO2A, GAB3, KBTBD8, FCHO1, INPP5D, SIGLEC10, GPR15, KLRD1, KCNAB2, TNFRSF13B, SLA2, PIM2, PYHIN1, NKG7, UBASH3A, CD247, CIITA, NLRC3, CTSW, PGGHG, APOBEC3G,
TBX21, TRIM25, SLAMF1, TMC8, GFI1, BIN2, CD244, LCP1, PIK3CD, ABCA7, PSD4, C11orf21, TOP6BL, PTK2B, WNT10A, ITGAL, CCR4, MYO1F, TAGAP, SAMD3, RAB11FIP4, MS4A1, IPCEF1, TNF, LPAR2,
LRCH4, PTPN6, CD300A, TACC3, CYBA, BTK, ZNF683, ARHGAP25, SASH3, ANGPTL6, FCRL2
